# Malignant neoplasm of unspecified male genital organ

Organism: Homo sapiens
Source: Enrichr library PheWeb 2019
Set type: genes mapped to variants associated with a trait
Resource: http://pheweb.sph.umich.edu/

Genes (13):
MTARC2, DDR1, AARD, ZNF33B, OR2M2, C1orf115, AP003062.1, SULF2, CSMD1, OR2L13, BASP1, ARMH4, MOSPD2
